microRNA set: GO0006537 glutamate biosynthetic process
Species: Homo sapiens
Database: miEAA, miRWalk GO mature

microRNAs (9):
hsa-miR-1226-3p, hsa-miR-124-3p, hsa-miR-185-5p, hsa-miR-193b-3p, hsa-miR-23b-5p, hsa-miR-335-5p, hsa-miR-7-5p, hsa-miR-93-3p, hsa-miR-99a-5p
